# MRPL10

Organism: Homo sapiens
Source: miEAA, NPInter mature

microRNAs (12):
- hsa-miR-2278
- hsa-miR-432-3p
- hsa-miR-1193
- hsa-miR-659-3p
- hsa-miR-503-3p
- hsa-miR-628-3p
- hsa-miR-296-3p
- hsa-miR-3158-3p
- hsa-miR-2114-3p
- hsa-miR-711
- hsa-miR-132-3p
- hsa-miR-619-3p
